response to cobalt ion
Homo sapiens, Gene Ontology annotations

Any process that results in a change in state or activity of a cell or an organism (in terms of movement, secretion, enzyme production, gene expression, etc.) as a result of a cobalt ion (Co2+) stimulus.

Identifier: GO:0032025
Parent terms: is a response to metal ion
Child terms with annotated genes: cellular response to cobalt ion (3)
Aspect: biological process
Evidence codes: IEA electronic annotation; ISS sequence or structural similarity

Genes annotated directly (1):
- D2HGDH (D-2-hydroxyglutarate dehydrogenase): involved in, ISS PMID:15070399

Genes annotated directly: involved in, IEA (6):
CASP3, ALAS1, ALAD, CASP8, CASP9, ATF1

Further genes annotated to more specific terms (3):
- BNIP3 (BCL2 interacting protein 3)
- SERPINF1 (serpin family F member 1)
- TIGAR (TP53 induced glycolysis regulatory phosphatase)
